Organism: Danio rerio
Source: Gene Ontology annotations
Aspect: biological process
Evidence codes: IGI genetic interaction; IMP mutant phenotype

Genes annotated directly (11):
- ipo13b (importin 13b): acts upstream of or within, IMP PMID:29700284
- wfs1a (Wolfram syndrome 1a (wolframin)): acts upstream of or within, IMP PMID:35325133
- poc5 (POC5 centriolar protein homolog (Chlamydomonas)): acts upstream of or within, IMP PMID:29272404
- wfs1b (Wolfram syndrome 1b (wolframin)): acts upstream of or within, IMP PMID:35325133
- shank3b (SH3 and multiple ankyrin repeat domains 3b): acts upstream of or within, IGI with ZFIN:ZDB-GENO-240919-1 PMID:37868296; IGI with ZFIN:ZDB-GENO-240919-2 PMID:37868296
- sf3b4 (splicing factor 3b, subunit 4): acts upstream of or within, IMP PMID:37263342
- trnt1 (tRNA nucleotidyl transferase, CCA-adding, 1): acts upstream of or within, IMP PMID:26494905
- chd7 (chromodomain helicase DNA binding protein 7): acts upstream of or within, IMP PMID:36717082
- eys (EGF-like photoreceptor maintenance factor): acts upstream of or within, IMP PMID:34502064
- il7r (interleukin 7 receptor): acts upstream of or within, IMP PMID:29449560
- med11 (mediator complex subunit 11): acts upstream of or within, IMP PMID:36001086

Further genes annotated to more specific terms (12):
- lamc1 (laminin subunit gamma 1)
- slc16a2 (solute carrier family 16 member 2)
- atp6v0e1 (ATPase H+ transporting V0 subunit e1)
- psen1 (presenilin 1)
- dagla (diacylglycerol lipase, alpha)
- gnb5a (G protein subunit beta 5a)
- lhx2b (LIM homeobox 2b)
- stra6l (STRA6-like)
- atp5if1a (ATP synthase inhibitory factor subunit 1a)
- cyp20a1 (cytochrome P450 family 20 subfamily A member 1)
- poc1b (POC1 centriolar protein B)
- vps18 (VPS18 core subunit of CORVET and HOPS complexes)

GO term: visual behavior
The behavior of an organism in response to a visual stimulus.
Identifier: GO:0007632
Synonyms: behavioral response to visual stimulus; behavioural response to visual stimulus; visual behaviour
Parent terms: is a behavior; is a response to light stimulus
Child terms with annotated genes: optokinetic behavior (14)
